PMC2810486__F1
Homo sapiens, Harmonizome dataset PFOCR Pathway Figure Associations 2023

The Potential of p38 MAPK Inhibitors to Modulate Periodontal Infections. (Pathway Figure Optical Character Recognition, )

Study: PMC2810486
Link: https://pfocr.wikipathways.org/figures/PMC2810486__F1.html
Set type: pathway

Genes (7):
- TIRAP (TIR domain containing adaptor protein)
- IL16 (interleukin 16)
- MYD88 (MYD88 innate immune signal transduction adaptor)
- TLR2 (toll like receptor 2)
- TLR4 (toll like receptor 4)
- TRAF3 (TNF receptor associated factor 3)
- IL6 (interleukin 6)
